Organism: Mus musculus
Source: MSigDB 2026.2.Mm, Mammalian Phenotype Ontology

Members (15):
Adgra2, Agt, Tnfrsf21, Apoe, Mfsd2a, Ramp2, Hrh3, Prelp, Trim47, Pdgfb, Tnfrsf19, Abcb1a, Cldn5, Vwf, Clcn2

Set: MP_IMPAIRED_BLOOD_BRAIN_BARRIER_FUNCTION
reduced ability of the group of barriers and transport systems in the brain capillary endothelium to control the entry of substances into the brain extracellular space from the blood
Exact source: MP:0031384
